Organism: Bos taurus
Source: Gene Ontology annotations
Aspect: molecular function
Evidence codes: IBA biological aspect of ancestor

Genes annotated directly (1):
- OXT: enables, IBA

GO term: oxytocin receptor binding
Binding to an oxytocin receptor.
Identifier: GO:0031855
Parent terms: is a G protein-coupled receptor binding
